Organism: Homo sapiens
Source: miEAA, miRPathDB GO Biological process mature

microRNAs (10):
- hsa-miR-133a-3p
- hsa-miR-133b
- hsa-miR-138-5p
- hsa-miR-184
- hsa-miR-199a-5p
- hsa-miR-200b-3p
- hsa-miR-205-5p
- hsa-miR-22-3p
- hsa-miR-429
- hsa-miR-4693-5p

microRNA set: endochondral bone morphogenesis
